Organism: Homo sapiens
Source: miEAA, miRTarBase mature

microRNAs (2):
hsa-miR-7154-5p hsa-miR-433-3p

microRNA set: BBS2
